Organism: Homo sapiens
Source: Enrichr library Rummagene kinases
Set type: gene sets mined from supplementary tables of open-access papers
Resource: https://rummagene.com/

Genes (38):
PLCE1, PLA2G1B, PLCB1, PLAC8, PLAT, PLG, PLD3, PLS1, PKN2, PLP2, PLEKHA1, PKD1, PLEKHA7, PLAU, PKD1L3, PKLR, PLSCR3, PLTP, PLIN2, PLCD1, PLD1, PKM, PLOD2, PLOD1, PKHD1,
PLEC, PLEKHG3, PLEKHB2, PKP3, PLAA, PLSCR1, PLCG2, PLD2, PLVAP, PKD2, PLP1, PLOD3, PLEK

Gene list: PMC4454399-cas0105-1384-sd1.pdf-50-PIP4K2C PIP4K2C
Study: PMC4454399
